Curated Gene Ontology annotations of one organism
Evidence codes: EXP inferred from experiment; IDA direct assay

6-hydroxycyclohex-1-ene-1-carboxyl-CoA hydratase activity (molecular function, GO:0018807)
- oah (6-oxocyclohex-1-ene-1-carbonyl-CoA hydrolase): enables, EXP PMID:10406950

hydrolase activity, acting on carbon-carbon bonds, in ketonic substances (molecular function, GO:0016823)
- oah: enables, IDA PMID:10406950

oxidoreductase activity (molecular function, GO:0016491)
- had (6-hydroxycyclohex-1-ene-1-carbonyl-CoA dehydrogenase): enables, IDA PMID:10406950

benzoyl-CoA catabolic process (biological process, GO:1901788)
- oah: involved in, IDA PMID:10406950
- had: involved in, IDA PMID:10406950

Organism: Thauera aromatica
